# serotonin uptake

Organism: Macaca mulatta
Source: Gene Ontology annotations
Aspect: biological process
Evidence codes: IBA biological aspect of ancestor; IEA electronic annotation

The directed movement of serotonin into a cell, typically presynaptic neurons or glial cells. Serotonin (5-hydroxytryptamine) is a monoamine neurotransmitter occurring in the peripheral and central nervous systems.

Genes annotated directly (1):
- SLC6A4 (solute carrier family 6 member 4): involved in, IBA; IEA

Genes annotated directly: involved in, IEA (8):
SLC18A3 SLC22A1 SLC22A3 SLC18B1 SLC18A2 SLC18A1 SLC29A4 SLC22A2

Identifier: GO:0051610
Synonyms: 5-HT uptake; 5-hydroxytryptamine uptake; 5HT uptake; serotonin import
Parent terms: is a organic hydroxy compound transport; is a nitrogen compound transport; is a neurotransmitter reuptake
